GO term: Golgi to lysosome transport
Species: Mus musculus
Database: Gene Ontology annotations
Description: The directed movement of substances from the Golgi to lysosomes.
Identifier: GO:0090160
Parent terms: is a Golgi to vacuole transport; is a lysosomal transport; is a cytosolic transport
Aspect: biological process
Evidence codes: IBA biological aspect of ancestor; IDA direct assay; IEA electronic annotation; ISO sequence orthology; ISS sequence or structural similarity

Genes annotated directly (7):
- Cln3 (CLN3 lysosomal/endosomal transmembrane protein, battenin): involved in, ISS; IBA; IEA; ISO
- Laptm5 (lysosomal-associated protein transmembrane 5): involved in, IDA (has input Cd247) PMID:24638062
- Ccdc91 (coiled-coil domain containing 91): involved in, ISS; IBA; IEA; ISO
- Gak (cyclin G associated kinase): involved in, ISO
- Ap4m1 (adaptor-related protein complex AP-4, mu 1): involved in, ISS; IBA; IEA; ISO
- Sort1 (sortilin 1): involved in, ISS; IEA; ISO
- Ankfy1 (ankyrin repeat and FYVE domain containing 1): involved in, IBA; IEA; ISO

Genes annotated directly: involved in, IEA; ISO (6):
- Ap1g1 (adaptor protein complex AP-1, gamma 1 subunit)
- Ehd3 (EH-domain containing 3)
- Igf2r (insulin-like growth factor 2 receptor)
- Lamp1 (lysosomal-associated membrane protein 1)
- M6pr (mannose-6-phosphate receptor, cation dependent)
- Rbsn (rabenosyn, RAB effector)
